Organism: Homo sapiens
Source: Gene Ontology annotations
Aspect: biological process
Evidence codes: IMP mutant phenotype

Genes annotated directly (2):
- NEK10 (NIMA related kinase 10): involved in, IMP PMID:31959991
- ODAD4 (outer dynein arm docking complex subunit 4): involved in, IMP PMID:27486780

GO term: mucociliary clearance
The respiratory system process driven by motile cilia on epithelial cells of the respiratory tract by which mucus and associated inhaled particles and pathogens trapped within it are moved out of the airways.
Identifier: GO:0120197
Synonyms: mucociliary transport
Parent terms: is a respiratory system process; is a epithelial cilium movement involved in extracellular fluid movement
